Organism: Homo sapiens
Source: ENCORI (starBase), predicted sites supported by Argonaute CLIP-seq

Targets (726):
AAK1 ABCF3 ABHD2 ABL1 ABL2 AC008695.1 AC120114.4 AC132217.2 ACIN1 ACTB ACVR2B ADAMTSL1 ADAP1 ADGRE5 ADGRF5 ADRA2A AEN AFF1 AFF3 AFF4 AKAP11 AKAP13 AKT1 AL133500.1 AL162417.1
ALDH5A1 AMOTL1 ANKRD11 ANKRD33B ANKRD52 ANKS6 AP001931.2 AP1G1 AP2B1 APC2 APPBP2 AR ARAP1 ARAP3 ARFGEF1 ARHGAP35 ARHGEF10 ARID1A ARIH1 ARIH2 ARK2C ARK2N ARL5B ARLN ARPP19
ARSK ASAH1 ASPNAT ATF7 ATMIN ATN1 ATP1A1 ATP2B1 ATP2B2 ATP2B4 ATP5MC1 ATP6V1B2 ATP9A ATXN1 ATXN1L ATXN2L ATXN7L3 B4GALT5 BCKDK BCL2L2 BCL3 BCL7A BCL9L BCLAF1 BCORL1
BET1L BIRC2 BLTP3A BMF BMP2 BMP2K BNIP2 BRCA1 BRD4 BRPF3 BSDC1 C11orf68 C19orf47 C1orf198 C5orf24 CAAP1 CACNA2D2 CADM4 CALCOCO1 CALM1 CAMK2N1 CAP2 CARM1 CASZ1 CBLL1
CBR4 CBX5 CCDC117 CCDC85C CCDC93 CCNI CCNYL1 CCSER2 CD248 CD74 CDC42EP1 CDC42EP2 CDCA4 CDCA7 CDH11 CDIP1 CDK6 CDON CELF1 CERCAM CHAF1B CHD1 CHST14 CITED1 CLDN1
CLDN11 CLEC14A CLOCK CLSTN3 CLTC CMIP CNOT6 CNOT9 CNTNAP1 COMMD9 COPG1 CPSF7 CREB3L2 CREBBP CRTC2 CSF1 CSK CSRP1 CSTF1 CTIF CTNND1 CTSB CTSZ CXADR CYB561
CYB5B DCAF12 DCHS1 DCP1A DDX17 DDX3Y DDX6 DENND2C DGKQ DHCR7 DIAPH3 DIPK2A DLG4 DMWD DNAJB2 DOHH DPYSL3 DSP DYNC1LI2 DYRK1A E2F4 EDN1 EEIG1 EFHD1 EFHD2
EFNB1 EFNB2 EHBP1 EHD1 EIF4B EIF4EBP1 ELAVL3 ELK3 ELK4 ELOVL2 EMC10 ENAH EPB41L1 EPSTI1 ERG ERLIN1 ESR1 ETS1 EVL EXOSC3 EZH2 FAM117A FAM117B FAM199X FAM219A
FAM222B FAM234A FAM234B FAR1 FBLIM1 FBN2 FBRSL1 FBXW7 FEM1B FKBP10 FKBP1A FKBP5 FMNL3 FNBP1 FNDC3B FOXA1 FOXJ3 FOXP4 FRS2 FURIN G3BP2 GAA GAL3ST4 GATA6 GATAD2B
GDF11 GDI1 GIMAP6 GIT1 GLIPR2 GLYR1 GMEB2 GNA13 GOLGA8A GPATCH8 GPC4 GPR137 GPR137C GPSM1 GRHL2 GSPT1 GTF3C1 GTPBP10 GXYLT2 HEATR1 HIPK2 HK2 HM13 HMGA1 HMGN5
HNF4A HNRNPA0 HNRNPAB HNRNPU HOXA3 HOXC10 HYOU1 IFFO2 IFIT2 IGF1R IGF2 IGF2BP1 IL11 IL2RB IL6ST IMPA2 INAVA INS-IGF2 INSR IPO13 IRF2BPL IRF4 IRS1 ITGA3 ITM2C
ITSN1 JAZF1 JMJD4 JMY JUND KAT6B KAT7 KAZN KBTBD11-OT1 KCNC3 KCNJ11 KCTD20 KCTD21 KDELR3 KDM1A KDM6B KHSRP KIFC2 KIRREL1 KLHL26 KLHL3 KMT2D KMT2E KPNA1 LAD1
LAPTM4B LARP1B LARP4 LATS1 LCOR LCP1 LDB1 LDOC1 LGALS8 LITAF LIX1L LLGL1 LNPEP LONP2 LOX LPGAT1 LRATD1 LRFN1 LRIG1 LSM10 LUC7L2 LZIC LZTS3 M6PR MACF1
MACROH2A1 MAML1 MAN1A1 MAN2C1 MANBAL MAP1A MAP3K11 MAP3K9 MAP4K4 MAP7D1 MAZ MBNL3 MCAM MCC MDK MECP2 MEF2D MEPCE MFHAS1 MIDN MIEF2 MINK1 MKI67 MKX MMP2
MN1 MNT MOB3A MOGS MPZL1 MRPL10 MRTO4 MSI2 MTCL2 MTFR1 MVP MX2 MXD1 MYCBP2 MYH10 MYH9 MYL12A MYO18A NAB1 NABP1 NACC2 NAPA NAT16 NAV2 NCEH1
NCOA3 NCOR2 NDEL1 NDST1 NDUFS2 NF1 NFAT5 NFIA NFIB NFIC NFIX NKAPD1 NLGN2 NME4 NONO NOVA2 NPDC1 NR3C1 NRARP NRBP1 NREP NSD1 NUFIP2 NUMA1 NUMB
NUP50 ONECUT2 ONECUT3 OPA1 OTUD4 PABIR1 PABPC1 PABPN1 PACS1 PAFAH1B1 PAG1 PALS1 PATL1 PBXIP1 PCDHGA1 PCDHGA10 PCDHGA11 PCDHGA12 PCDHGA2 PCDHGA3 PCDHGA4 PCDHGA5 PCDHGA6 PCDHGA7 PCDHGA8
PCDHGA9 PCDHGB1 PCDHGB2 PCDHGB3 PCDHGB4 PCDHGB5 PCDHGB6 PCDHGB7 PCDHGC3 PCDHGC4 PCDHGC5 PDE3A PDE4D PDPN PDPR PDXK PDZD4 PEA15 PEG10 PGAP4 PGF PHB2 PHC2 PHF8 PHKA1
PHLDA1 PHLDA3 PHLPP1 PHYHIP PIAS3 PIP5K1C PISD PKM PLBD2 PLEKHA1 PLK3 PLPPR2 PLXNA2 PNMA1 PNN PNPLA6 POGK POGZ POLR2A POLR2M PPIF PPM1L PPP1R26 PPP2R1A PPP2R2D
PPP2R5E PPP6C PRCC PRDM2 PRDX2 PRKAA1 PRKACA PRKAR1B PRKCSH PRLR PRMT6 PRPF38B PRR12 PRXL2A PSAP PSENEN PTBP3 PTGFRN PTMS PTPN23 PTPN6 PTPRB PTPRS PWWP3A PYGB
QKI RAB11FIP4 RAB11FIP5 RAB12 RAB3A RAB5B RALGDS RAPGEF6 RAPH1 RARA RBFOX2 RBL2 RBMS1 RBMX RCN1 REEP3 RERE REST RHOC RNASE1 RNF141 RNF144A RNF167 RNF214 RNF216
RNF24 RNF40 RNF44 ROBO4 RPRD2 RTN4 RUBCN RUNX1 RUNX3 S100A1 SAMD10 SAMD4B SARS1 SASS6 SATB1 SCAMP2 SDC1 SDF2 SEMA6A SEMA6B SEPTIN6 SERBP1 SERINC2 SERPINE2 SERTAD2
SESN3 SETD1B SETD5 SF1 SF3A2 SF3B1 SF3B3 SFRP1 SGK1 SGPL1 SHTN1 SIRPA SIRT2 SLC12A6 SLC25A23 SLC25A36 SLC29A4 SLC35E1 SLC36A1 SLC44A2 SLC6A17 SLC7A5 SMAD2 SMAD3 SMARCC2
SMG1 SNRPA SNU13 SOCS3 SORBS3 SOX12 SOX4 SP1 SP2 SPEN SPIN1 SPIN4 SPOCK1 SPRED2 SPTAN1 SPTY2D1 SREBF2 SRF SRGAP1 SRL SRRM1 SRRM2 SRSF2 SSR2 SSX2IP
ST3GAL2 ST8SIA3 STC1 STK10 STK17B STK38L STK4 STRIP1 STRN STRN3 STX1B STXBP5 SUMF1 SVIL SYNPO2L SYVN1 SZRD1 TACC1 TAOK1 TBCC TBX2 TCF4 TCOF1 TCP11L1 TEAD2
TEF TENT4B TENT5C THAP6 THRA TKT TLE3 TLE5 TM2D2 TMCC1 TMEM184B TMEM50A TMEM80 TNFAIP2 TNFAIP3 TNPO2 TNRC6A TNRC6B TOX4 TP53INP1 TPCN1 TRAPPC10 TRIM28 TRIM32 TRIM71
TRIO TRIP11 TSPAN14 TSPAN7 TTC3 TUSC2 TYK2 U2AF2 U2SURP UBA1 UBALD2 UBE2E1 UBE2K UBE2N UBE2R2 UBE2Z UBL5 UBTF UBXN7 UBXN8 UGCG UNK URGCP URM1 USP12
USP22 UTRN VAMP2 VANGL1 VAPB VGLL3 VPS37B WASF1 WASF2 WASL WDCP WDFY3 WDR26 WEE1 WIPF2 WIZ WNK2 WNK4 WSB1 WWC3 XIAP YPEL3 ZBTB18 ZBTB35 ZBTB39
ZBTB7A ZBTB7B ZDHHC6 ZDHHC9 ZFC3H1 ZFHX3 ZFHX4 ZFP36L1 ZFP90 ZFP91 ZKSCAN1 ZKSCAN8 ZNF148 ZNF202 ZNF229 ZNF24 ZNF276 ZNF462 ZNF503 ZNF592 ZNF609 ZNF703 ZNF704 ZNF746 ZNF805
ZSWIM4

microRNA: hsa-miR-4525
